Gene set: MOV10
Species: Homo sapiens
Database: Enrichr library huMAP
Set type: proteins that physically interact with the named protein or belong to its complex
Resource: http://proteincomplexes.org/

Genes (37):
- REXO4 (RNA exonuclease 4)
- TENT4B (terminal nucleotidyltransferase 4B)
- FYTTD1 (forty-two-three domain containing 1)
- GNL3 (G protein nucleolar 3)
- ZCCHC3 (zinc finger CCHC-type containing 3)
- GZF1 (GDNF inducible zinc finger protein 1)
- RPF2 (ribosome production factor 2 homolog)
- DDX21 (DExD-box helicase 21)
- UPF1 (UPF1 RNA helicase and ATPase)
- MYBBP1A (MYB binding protein 1a)
- RRS1 (regulator of ribosome synthesis 1)
- IGF2BP3 (insulin like growth factor 2 mRNA binding protein 3)
- GTPBP4 (GTP binding protein 4)
- ZNF771 (zinc finger protein 771)
- STAU2 (staufen double-stranded RNA binding protein 2)
- MRPS22 (mitochondrial ribosomal protein S22)
- ZC3HAV1 (zinc finger CCCH-type containing, antiviral 1)
- LARP1 (La ribonucleoprotein 1, translational regulator)
- RPS5 (ribosomal protein S5)
- RRP9 (ribosomal RNA processing 9, U3 small nucleolar RNA binding protein)
- NOP53 (NOP53 ribosome biogenesis factor)
- EBNA1BP2 (EBNA1 binding protein 2)
- DDX27 (DEAD-box helicase 27)
- DHX30 (DExH-box helicase 30)
- CCDC137 (coiled-coil domain containing 137)
- MPHOSPH10 (M-phase phosphoprotein 10)
- LYAR (Ly1 antibody reactive)
- RPL26 (ribosomal protein L26)
- DDX24 (DEAD-box helicase 24)
- NSA2 (NSA2 ribosome biogenesis factor)
- LARP7 (La ribonucleoprotein 7, transcriptional regulator)
- RBM28 (RNA binding motif protein 28)
- FTSJ3 (FtsJ RNA 2'-O-methyltransferase 3)
- DKC1 (dyskerin pseudouridine synthase 1)
- IMP3 (IMP U3 small nucleolar ribonucleoprotein 3)
- DDX56 (DEAD-box helicase 56)
- LLPH (LLP homolog, long-term synaptic facilitation factor)
